# positive regulation of immune response to tumor cell

Organism: Homo sapiens
Source: miEAA, miRPathDB GO Biological process mature

microRNAs (1):
- hsa-miR-214-3p
